sphingomyelin phosphodiesterase activity
Drosophila melanogaster, Gene Ontology annotations

Catalysis of the reaction: H2O + sphingomyelin = ceramide + choline phosphate + H+.

Identifier: GO:0004767
Synonyms: sphingomyelinase activity
Parent terms: is a phosphoric diester hydrolase activity; is a sphingophospholipase activity
Child terms with annotated genes: sphingomyelin phosphodiesterase D activity (1); acid sphingomyelin phosphodiesterase activity (3); neutral sphingomyelin phosphodiesterase activity (1)
Aspect: molecular function
Evidence codes: IBA biological aspect of ancestor; IEA electronic annotation; ISS sequence or structural similarity

Genes annotated directly (4):
- CG3376 (uncharacterized protein): enables, IEA
- CG15534 (uncharacterized protein): enables, IEA
- nSMase (neutral sphingomyelinase): enables, IEA; IBA
- CG15533 (uncharacterized protein): enables, IEA

Shown not to apply (1):
- CG32052 (uncharacterized protein): enables, ISS

Further genes annotated to more specific terms (1):
- CG6962 (uncharacterized protein)
